ZNF682 (Homo sapiens): relations recorded in curated interaction databases

ZNF682 interacts with ARHGAP24 (BioGRID) [PMID 36168627]; CUL3 (BioGRID) [PMID 35563538]; TRIM28 (BioGRID) [PMID 33961781].